positive regulation of cell-cell adhesion mediated by cadherin
Xenopus tropicalis, Gene Ontology annotations

Any process that activates or increases the frequency, rate or extent of cell-cell adhesion mediated by cadherin.

Identifier: GO:2000049
Parent terms: is a positive regulation of cell-cell adhesion; is a regulation of cell-cell adhesion mediated by cadherin
Regulates: positively regulates cell-cell adhesion mediated by cadherin
Aspect: biological process
Evidence codes: IBA biological aspect of ancestor

Genes annotated directly (1):
- dennd6a (DENN/MADD domain containing 6A): involved in, IBA
